# ILsoVR

Organism: Caenorhabditis elegans
Source: WormBase anatomy annotations

Inner labial socket

Genes expressed here (13):
- dpy-31 (Zinc metalloproteinase dpy-31): WBPaper00035910 | enriched, WBPaper00061340
- ets-4 (Transcription factor ets-4): WBPaper00004512 | enriched, WBPaper00061340
- grl-18 (Ground-like domain-containing protein): enriched, WBPaper00061340 | uncertain, WBPaper00028754
- inx-12 (Innexin-12): WBPaper00034741 | enriched, WBPaper00061340
- inx-13 (Innexin): WBPaper00034741
- inx-8 (Innexin-8): WBPaper00034741
- itx-1 (InTestinal NeureXin-like): WBPaper00037763
- lev-8 (AcetylCholine Receptor): WBPaper00025035
- nas-3 (Zinc metalloproteinase nas-3): uncertain, WBPaper00035910
- npr-10 (G-protein coupled receptors family 1 profile domain-containing protein): WBPaper00061871
- pnc-1 (nicotinamidase): WBPaper00045161
- ptr-10 (SSD domain-containing protein): WBPaper00031917 | enriched, WBPaper00061340
- wrt-6 (Warthog protein 6 N-product): WBPaper00003717 | enriched, WBPaper00061340

Genes expressed here: enriched, WBPaper00061340 (293):
abch-1, abcx-1, abu-12, acs-3, ajm-1, aqp-2, atat-2, atf-2, atf-8, B0198.3, B0302.5, B0393.5, B0395.3, B0416.7, B0432.1, bli-3, blmp-1, bus-18, bus-24, C01A2.2, C01B10.11, C01C10.2, C06E4.2, C09F12.2, C09F5.1,
C09G1.4, C11H1.9, C13G3.1, C14A4.13, C16B8.2, C26B9.3, C26B9.6, C29E4.15, C30G12.4, C34B2.11, C34C12.6, C37E2.2, C38C3.6, C45E5.1, C49C3.15, C52G5.2, C54D10.10, C54D10.9, C56E6.7, CD4.11, ced-1, ceh-27, ceh-30, ceh-31, ceh-43,
cepr-104.2, che-14, clc-5, clc-6, clc-8, clec-266, clp-10, coel-1, col-111, col-14, col-154, col-155, col-174, col-177, col-186, col-33, col-34, col-53, col-68, col-69, col-89, cpg-23, ctg-1, cuti-1, cutl-10,
cutl-16, cutl-17, cutl-21, cutl-24, cutl-25, cutl-26, cutl-28, cutl-29, cutl-4, cutl-6, cutl-8, cutl-9, daf-5, dbd-14, dbd-15, dhs-16, dkf-1, dmsr-1, dre-1, egl-18, elt-6, exc-7, F01D5.6, F09C6.11, F13D11.4,
F13H10.6, F16B12.5, F16F9.4, F20G2.3, F26A1.3, F26A1.8, F26A1.9, F26F12.3, F32A5.4, F32B4.8, F33A8.7, F34D10.4, F34H10.3, F36A2.10, F37D6.4, F39D8.3, F41C3.11, F47D12.6, F48C5.2, F49E10.4, F52C9.5, F54D12.2, F55D12.1, F55F8.7, F56A8.8,
F56B3.2, F56H9.6, F57F5.3, F57G12.2, F59B10.5, F59E11.7, F59F5.7, fbxb-101, fbxb-56, fbxb-82, fbxo-11.2, fem-3, fkb-7, fkh-9, flp-15, fmo-4, gei-13, gid-2, glam-5, glb-1, glr-4, gly-5, gly-6, gly-8, gna-2,
gpx-5, grl-21, gst-5, gtnt-38, gtnt-51, H10E21.5, hgap-2, hhat-1, hhat-2, hil-7, his-41, hot-4, hrg-1, hsp-43, igcm-1, jun-1, K01A2.5, K02E10.6, K02G10.5, K09H11.4, K12G11.6, kcc-2, lfi-1, lin-26, lin-48,
lips-10, lips-3, lntl-1, lpr-3, lpr-4, lpr-5, lpr-6, ltd-1, M03F4.6, mab-7, magu-4, mam-5, mboa-1, mex-3, mlt-8, msp-78, mua-3, nas-4, nex-3, nhr-181, nhr-201, nhr-21, nhr-23, nhr-46, nhr-49,
nhr-55, nhr-59, nhr-91, nlp-58, npr-36, nssp-51, oac-46, oac-55, oac-56, obr-2, osta-2, paqr-3, pdi-2, phlp-2, pqn-74, pqn-83, ptc-3, ptl-1, ptr-11, ptr-15, ptr-22, ptr-9, pugs-4, pugs-7, R04B3.1,
R05D3.9, R07B1.5, R07B1.6, R08C7.1, rhgf-2, skpo-1, sox-3, spp-13, spsb-1, srbc-57, srlf-1, srlf-31, srt-19, srx-59, srx-7, strm-1, T01B10.5, T01C8.2, T10B5.10, T14B4.5, T19A5.3, T23B3.2, T23F6.5, T24B8.4, tpst-1,
tsp-4, ttc-39B, tth-1, twk-16, tyra-3, ugt-58, ugt-59, ugt-66, unc-23, vab-10, W02F12.8, W03G11.4, W06A11.1, W09D10.5, W09G12.10, wac-1.1, wrk-1, Y105E8A.13, Y18H1A.15, Y22D7AL.6, Y24D9B.1, Y38A10A.11, Y38H6A.5, Y38H6C.16, Y38H8A.1,
Y39B6A.9, Y43F4A.1, Y45F10D.14, Y47D9A.1, Y52B11A.12, Y52B11A.20, Y57E12AR.1, Y71G12B.25, ZC443.1, ZC449.4, ZC449.5, ZK402.3, ZK546.2, ZK688.1, ZK896.5, ZK909.3, zmp-5, ztf-30

Genes expressed here: uncertain, WBPaper00028754 (9):
grd-8, grd-16, grl-2, grl-6, grl-13, grl-29, grl-1, grl-8, grl-17

Identifier: WBbt:0004501
Parent terms: is a IL socket cell; part of IL sensillum ventral right; part of anterior ganglion (ant)
